premature hair loss
Mus musculus, Mouse Genome Informatics, Mammalian Phenotype annotations of single-gene genotypes

release of fur at an earlier than expected time

Identifier: MP:0005114
Parent terms: is a abnormal hair growth

Genes whose perturbation gives this phenotype (19):
- Cdk5rap2 (CDK5 regulatory subunit associated protein 2): Cdk5rap2<an>/Cdk5rap2<an>
- Ndufs4 (NADH:ubiquinone oxidoreductase core subunit S4): Ndufs4<tm1.1Rpa>/Ndufs4<tm1.1Rpa> PMID:20534480
- Efemp1 (epidermal growth factor-containing fibulin-like extracellular matrix protein 1): Efemp1<tm2Lmar>/Efemp1<tm2Lmar> PMID:17872905
- exf (exfoliative): exf/exf PMID:131843
- Msx2 (msh homeobox 2): Msx2<tm1Rilm>/Msx2<tm1Rilm> PMID:10742104
- Coq9 (coenzyme Q9): Coq9<tm1.1Lcl>/Coq9<tm1.1Lcl> PMID:23255162
- Zdhhc21 (zinc finger, DHHC domain containing 21): Zdhhc21<dep>/Zdhhc21<dep>
- Lyst (lysosomal trafficking regulator): Lyst<bg-slt>/Lyst<bg-slt>
- seb (seborrheic dermatitis): seb/seb PMID:2961926
- Sfn (stratifin): Sfn<Er>/Sfn<+> PMID:479550; Sfn<Er>/Sfn<+> PMID:16239341
- Sharpin (SHANK-associated RH domain interacting protein): Sharpin<cpdm>/Sharpin<cpdm> PMID:8362989
- Ntmt1 (N-terminal Xaa-Pro-Lys N-methyltransferase 1): Ntmt1<tm1(NCOM)Mfgc>/Ntmt1<tm1(NCOM)Mfgc> PMID:25843235
- Irf2 (interferon regulatory factor 2): Irf2<tm1Mak>/Irf2<tm1Mak> PMID:11114377
- Klhl24 (kelch-like 24): Klhl24<em2Xtan>/Klhl24<+> PMID:27798626
- jb (juvenile bare): jb/jb
- Zmpste24 (zinc metallopeptidase, STE24): Zmpste24<tm1Otin>/Zmpste24<tm1Otin> PMID:11923874
- Dsg3 (desmoglein 3): Dsg3<bal-Pas>/Dsg3<bal-Pas> PMID:9284099
- hl (hair loss): hl/hl PMID:13675267
- Polg (polymerase (DNA directed), gamma): Polg<tm1Prol>/Polg<tm1Prol> PMID:16020738
